# nuclear exosome targeting complex

Organism: Macaca mulatta
Source: Gene Ontology annotations
Aspect: cellular component
Evidence codes: IBA biological aspect of ancestor; IEA electronic annotation

A protein-containing complex that functions with the RNA exosome and contributes to the degradation of abberant transcripts.

Genes annotated directly (3):
- RBM7 (RNA binding motif protein 7): part of, IBA
- ZCCHC8 (zinc finger CCHC-type containing 8): part of, IEA
- MTREX (Mtr4 exosome RNA helicase): part of, IEA

Identifier: GO:0062141
Synonyms: NEXT complex
Parent terms: is a nuclear protein-containing complex
